Organism: Mus musculus
Source: Gene Ontology annotations
Aspect: biological process
Evidence codes: ISO sequence orthology; ISS sequence or structural similarity

Genes annotated directly (1):
- Bst2 (bone marrow stromal cell antigen 2): involved in, ISS; ISO

GO term: negative regulation of plasmacytoid dendritic cell cytokine production
Any process that stops, prevents, or reduces the frequency, rate, or extent of plasmacytoid dendritic cell cytokine production.
Identifier: GO:0002737
Synonyms: down regulation of plasmacytoid dendritic cell cytokine production; down-regulation of plasmacytoid dendritic cell cytokine production; downregulation of plasmacytoid dendritic cell cytokine production
Parent terms: is a negative regulation of dendritic cell cytokine production; is a regulation of plasmacytoid dendritic cell cytokine production
Regulates: negatively regulates plasmacytoid dendritic cell cytokine production
